POU3F3 (POU class 3 homeobox 3)
Homo sapiens, ChEA3, ARCHS4 co-expression library

Content: the 300 genes whose expression follows the factor's most closely across public RNA-seq samples

Co-expressed genes (300):
FOXG1, TUBB2B, DCLK2, SOX1, DPYSL5, POU3F2, TUBA1A, VANGL2, SEPTIN3, ZIC1, KIF1B, MAP2, ELAVL3, DPYSL4, FZD3, CADM4, NCAM1, CNTFR, QKI, CTNND2, AUTS2, ST8SIA2, KIF5C, APC2, TTC3,
MAGED4B, CRMP1, LRRC4B, TRIM2, SYT11, NPAS3, NOVA1, DPYSL3, CDH4, PTN, CACNG7, SOX11, RUFY3, BASP1, B4GALNT4, MARCKSL1, PTPRD, NLGN2, ARHGAP21, CDK5R1, KIAA0408, FEZ1, DCLK1, GRIA1, SOX2,
MAP6, FAM171A2, B3GAT1, MN1, GPC2, TSPAN11, PHF21B, CDH2, STOX2, SEMA5B, NSG2, GPM6A, RGMA, CTNNA2, CORO2B, CLIP3, BOC, ABAT, TMEM178B, EFS, MAP1B, ABI2, CRB2, RPS15AP38, SBK1,
POU3F4, IL17RD, NRXN2, NREP, TRIB2, GDI1, CSPP1, CSPG5, DTX3, SHC3, LHX2, MAPT, BRSK2, GTF2IP1, MEX3A, DDAH2, MYEF2, ZNF618, NR2F1, STMN4, ARNT2, KCNQ2, FXYD6, CELF5, CELF3,
REEP2, PALM, SCRN1, GBX2, FAM131B, MAGED4, TMSB15A, FGFBP3, TUBB3, FAM181B, KIF3C, NYAP1, FUT9, MTCL3, TCAF1, CNIH2, CTXN1, MATCAP1, DDR1, ADGRL3, PNMA2, TAGLN3, ZNF608, ARVCF, ANK2,
ANO8, HMGCS1, CCDC88A, GNAO1, ATAT1, ZNF532, GPM6B, ATP9A, KIF21A, APBA2, STMN3, EN2, PEG10, ARHGAP33, TTYH1, RBFOX2, DRAXIN, SCN3A, NDN, NDFIP1, FAM168A, PFN2, IRX1, DISP3, PNMA8A,
MAPK10, ZFHX4, AGPAT4, ZNF536, TMEM200C, INA, ATCAY, PTPRS, GPR173, DCHS1, CLASP2, AGAP1, SOX9, SOX3, TUBB2A, APLP1, FAM219A, FNBP1L, RND2, MAPK8IP1, WSCD1, NCAN, NTRK2, PRRT2, JPH4,
CKB, SRGAP3, CHL1, ZSCAN18, CSRNP3, SDC3, SV2A, SOX21, KIAA1549, SOX12, ID4, CDON, LRRC55, KIF1A, CDH20, ATP1B2, RPL17P25, NES, TENM4, UCHL1, ANKRD13B, CLIP2, KIDINS220, GNG2, MAB21L3,
BRSK1, GAREM2, PNMA1, MACROH2A2, DENND2A, DIRAS1, NOVA2, GRIK5, TMEFF1, AFDN, CASTOR3P, RCN2, IGLON5, LINGO1, MYT1L, MARCKS, PTPRZ1, EFNB2, ILDR2, LY6H, STMN1, ARK2C, KIF21B, FAM171A1, ZBTB18,
PODXL2, NDRG4, ELAVL4, RAB6B, ROBO1, PCDHGB6, ADGRB2, KBTBD11, GLI3, TAFA5, CCDC112, PLPPR3, PAK5, APBB1, PPFIA2, GDAP1L1, NGRN, PRR36, ENHO, MEGF8, TRIM67, CELSR2, NMNAT2, TCF4, MPPED1,
SMARCD3, MYT1, PIANP, GSTA4, MLLT11, PEA15, CCDC74A, SSBP3, ENO2, SMOC1, YWHAE, EPB41L1, MPDZ, PKIA, HES4, RHBDL3, RTL5, NFASC, MVB12B, DTX4, SCD5, GDF11, ARHGEF9, SRCIN1, GAP43,
HES5, LMTK3, MGAT3, SCHIP1, TTBK1, MEGF10, RCOR2, NKAIN1, STMN2, APC, CBX1, PCDH8, CEP170, PIK3R3, NKAIN4, KALRN, ADGRL1, SOBP, CACNG4, FABP7, ZIC4, EXTL3, ISLR2, ACTL6B, LSAMP
